# mir106b25

Organism: Homo sapiens
Source: Harmonizome dataset GeneRIF Biological Term Annotations
Set type: biological term
Association: gene-biological term associations from literature-supported statements describing functions of genes
Measurement: association by literature curation

Genes (10):
- E2F1 (E2F transcription factor 1)
- TGFB1 (transforming growth factor beta 1)
- MIR106B (microRNA 106b)
- FBXW11 (F-box and WD repeat domain containing 11)
- EP300 (EP300 lysine acetyltransferase)
- MIR25 (microRNA 25)
- PITX2 (paired like homeodomain 2)
- RYR2 (ryanodine receptor 2)
- SNAI1 (snail family transcriptional repressor 1)
- MIR93 (microRNA 93)
